# chr3 48633636 48644280

Organism: Homo sapiens
Source: miEAA, miRBase Cluster precursor

microRNAs (2):
hsa-mir-4793, hsa-mir-6824
